Gene set: regulation of lipase activity
Species: Homo sapiens
Database: Harmonizome dataset GO Biological Process Annotations 2015
Description: Any process that modulates the frequency, rate or extent of lipase activity, the hydrolysis of a lipid or phospholipid. (Gene Ontology, GO_0060191)
Link: http://amigo.geneontology.org/amigo/term/GO:0060191
Set type: biological process

Genes (103):
- PRKCD (protein kinase C delta)
- TXK (TXK tyrosine kinase)
- PRKAR1A (protein kinase cAMP-dependent type I regulatory subunit alpha)
- PDGFRB (platelet derived growth factor receptor beta)
- APOC2 (apolipoprotein C2)
- MS4A2 (membrane spanning 4-domains A2)
- PRKAR2B (protein kinase cAMP-dependent type II regulatory subunit beta)
- POR (cytochrome p450 oxidoreductase)
- NMUR2 (neuromedin U receptor 2)
- ADCY1 (adenylate cyclase 1)
- EDNRA (endothelin receptor type A)
- ABL2 (ABL proto-oncogene 2, non-receptor tyrosine kinase)
- AVPR1A (arginine vasopressin receptor 1A)
- PPT1 (palmitoyl-protein thioesterase 1)
- LPAR2 (lysophosphatidic acid receptor 2)
- ABHD5 (abhydrolase domain containing 5, lysophosphatidic acid acyltransferase)
- ADCY9 (adenylate cyclase 9)
- LPAR1 (lysophosphatidic acid receptor 1)
- PRKCG (protein kinase C gamma)
- CCL5 (C-C motif chemokine ligand 5)
- ARL1 (ARF like GTPase 1)
- PNLIP (pancreatic lipase)
- EGFR (epidermal growth factor receptor)
- NGF (nerve growth factor)
- PDE1B (phosphodiesterase 1B)
- ESR1 (estrogen receptor 1)
- PLA2R1 (phospholipase A2 receptor 1)
- ADCY5 (adenylate cyclase 5)
- CREB1 (cAMP responsive element binding protein 1)
- PLA2G5 (phospholipase A2 group V)
- CAMK4 (calcium/calmodulin dependent protein kinase IV)
- ABL1 (ABL proto-oncogene 1, non-receptor tyrosine kinase)
- GRK2 (G protein-coupled receptor kinase 2)
- PRKACG (protein kinase cAMP-activated catalytic subunit gamma)
- APOC1 (apolipoprotein C1)
- PRKAR2A (protein kinase cAMP-dependent type II regulatory subunit alpha)
- GNA15 (G protein subunit alpha 15)
- GNAQ (G protein subunit alpha q)
- GPR55 (G protein-coupled receptor 55)
- AGTR1 (angiotensin II receptor type 1)
- PRKAR1B (protein kinase cAMP-dependent type I regulatory subunit beta)
- APOC3 (apolipoprotein C3)
- SORT1 (sortilin 1)
- S1PR4 (sphingosine-1-phosphate receptor 4)
- ANG (angiogenin)
- AVPR1B (arginine vasopressin receptor 1B)
- ADCY8 (adenylate cyclase 8)
- PRKCZ (protein kinase C zeta)
- ITK (IL2 inducible T cell kinase)
- ADCY7 (adenylate cyclase 7)
- CCN1 (cellular communication network factor 1)
- AGT (angiotensinogen)
- APOA5 (apolipoprotein A5)
- RGS2 (regulator of G protein signaling 2)
- RASGRP4 (RAS guanyl releasing protein 4)
- PRKACB (protein kinase cAMP-activated catalytic subunit beta)
- FGFR2 (fibroblast growth factor receptor 2)
- ADCY6 (adenylate cyclase 6)
- ADCY3 (adenylate cyclase 3)
- LRP1 (LDL receptor related protein 1)
- ITPR2 (inositol 1,4,5-trisphosphate receptor type 2)
- ADCY4 (adenylate cyclase 4)
- HTR2B (5-hydroxytryptamine receptor 2B)
- FLT1 (fms related receptor tyrosine kinase 1)
- ADCYAP1R1 (ADCYAP receptor type I)
- LMF1 (lipase maturation factor 1)
- BICD1 (BICD cargo adaptor 1)
- ARF4 (ARF GTPase 4)
- PLA2G1B (phospholipase A2 group IB)
- PDE1C (phosphodiesterase 1C)
- NR1H2 (nuclear receptor subfamily 1 group H member 2)
- PRKCE (protein kinase C epsilon)
- PLCB2 (phospholipase C beta 2)
- ANXA1 (annexin A1)
- APOA2 (apolipoprotein A2)
- ADCY2 (adenylate cyclase 2)
- ANGPTL3 (angiopoietin like 3)
- SNCA (synuclein alpha)
- PLCG1 (phospholipase C gamma 1)
- GNA13 (G protein subunit alpha 13)
- KIT (KIT proto-oncogene, receptor tyrosine kinase)
- PDGFRA (platelet derived growth factor receptor alpha)
- NR1H3 (nuclear receptor subfamily 1 group H member 3)
- NMUR1 (neuromedin U receptor 1)
- PRKCA (protein kinase C alpha)
- SELE (selectin E)
- PRKACA (protein kinase cAMP-activated catalytic subunit alpha)
- NTRK1 (neurotrophic receptor tyrosine kinase 1)
- HTR2A (5-hydroxytryptamine receptor 2A)
- APOH (apolipoprotein H)
- GPIHBP1 (glycosylphosphatidylinositol anchored high density lipoprotein binding protein 1)
- PLIN5 (perilipin 5)
- ITPR1 (inositol 1,4,5-trisphosphate receptor type 1)
- ADRA1A (adrenoceptor alpha 1A)
- FGFR3 (fibroblast growth factor receptor 3)
- FGF2 (fibroblast growth factor 2)
- APOA1 (apolipoprotein A1)
- ITPR3 (inositol 1,4,5-trisphosphate receptor type 3)
- PDE1A (phosphodiesterase 1A)
- PDPK1 (3-phosphoinositide dependent protein kinase 1)
- C5AR1 (complement C5a receptor 1)
- ANGPTL4 (angiopoietin like 4)
- FGFR1 (fibroblast growth factor receptor 1)
